Organism: Gallus gallus
Source: miRDB v6.0
Method: targets predicted by MirTarget, scored from 50 to 100; a score above 80 is most likely real

Predicted targets, score 80 to 90 (46):
GRIA2 NUDT12 EMP2 BROX BAG1 GORASP1 KDM7A ORAOV1 ZDHHC21 KATNBL1 CCDC88A ZZZ3 FBXO5 ARHGEF38 DBT NR2C2 PTN STAG2 FAM20C LEPROTL1 VAT1 NOC4L VSTM2A THADA PRPS1L1
AQP4 LNPEP NEXMIF SST1 GTPBP6 JAKMIP2 DEPTOR NECAB3 SLC6A1 FBXW7 BBS5 E2F7 PPP1R13B SRP54 TERF1 MESDC1 ARPC1A PTGFRN MEF2A FSD2 HPCAL4

Predicted targets, score 90 to 100 (24):
- BARD1 (BRCA1 associated RING domain 1)
- CBP7F1 (corneous beta protein family 7 subfamily F member 1)
- CDK8 (cyclin dependent kinase 8)
- CLDN20 (claudin 20)
- CXCL12 (C-X-C motif chemokine ligand 12)
- CYB5A (cytochrome b5 type A)
- EIF4H (eukaryotic translation initiation factor 4H)
- FAM3C (family with sequence similarity 3, member C)
- FOXP2 (forkhead box P2)
- KPNA6 (karyopherin subunit alpha 6)
- MTPAP (mitochondrial poly(A) polymerase)
- PAX2 (paired box 2)
- PER3 (period circadian clock 3)
- PIANP (PILR alpha associated neural protein)
- PROSC (proline synthetase cotranscribed homolog (bacterial))
- RANBP3 (RAN binding protein 3)
- SCUBE2 (signal peptide, CUB domain and EGF like domain containing 2)
- SELENOP1 (selenoprotein P1)
- SS18 (SS18, nBAF chromatin remodeling complex subunit)
- TMEM242 (transmembrane protein 242)
- TNFRSF11B (TNF receptor superfamily member 11b)
- TXLNG (taxilin gamma)
- UBE2R2L (ubiquitin conjugating enzyme E2 R2)
- UGCG (UDP-glucose ceramide glucosyltransferase)

Transcript models since retired from RefSeq, score 80 or more (21):
- XM_004938115
- XM_015293802
- XM_015287341
- XM_004937703
- XM_015280478
- XM_015296375
- XM_015276643
- XM_015282329
- XM_015294578
- XM_004943818
- XM_015287841
- XM_003642212
- XM_015275785
- XM_015288348
- XM_419890
- XM_004937706
- XM_015301620
- XM_425420
- XM_015288349
- XM_003642397
- XM_015280479

microRNA: gga-miR-726-3p
